Increased Circulating Luteinizing Hormone Level MP:0001751
Mus musculus, Enrichr library MGI Mammalian Phenotype Level 4 2024

Set type: genes associated with a phenotype
Resource: http://www.informatics.jax.org/

Genes (33):
Adra1b, Afp, Agpat1, Ar, Bglap, Chst8, Csnk1g2, Cyp19a1, Dhh, Esr1, Esr2, Foxo3, Fshb, Fshr, Gabbr1, Gdf9, Gnrh1, Hsd17b3, Kit, Lhcgr, Mir505, Mkrn3, Mrc1, Myc, Nos1,
Npc1, Pcyt1b, Ptgs2, Tmco1, Trim37, Usp26, Vdr, Zglp1
